microRNA set: Acot7
Species: Mus musculus
Database: miEAA, miRTarBase mature

microRNAs (1):
- mmu-miR-324-3p
